# extracellular matrix of synaptic cleft

Organism: Gallus gallus
Source: Gene Ontology annotations
Aspect: cellular component
Evidence codes: IDA direct assay; IEA electronic annotation

The portion of the extracellular matrix that lies within the synaptic cleft.

Genes annotated directly (2):
- AGRN (agrin): is active in, IDA (part of photoreceptor ribbon synapse) PMID:10594644; IDA (part of glutamatergic synapse; part of retina) PMID:10594644
- LAMA5 (laminin subunit alpha 5): is active in, IEA

Identifier: GO:0098965
Synonyms: ECM of synaptic cleft; synaptic cleft ECM
Parent terms: is a specialized extracellular matrix; part of synapse-associated extracellular matrix
